# dentin dysplasia type IB

Organism: Rattus norvegicus
Source: Rat Genome Database disease ontology annotations
Evidence codes: ISO sequence orthology

A dentin dysplasia characterized by teeth with crowns that have normal morphology and roots that are short, blunt, and malformed, resulting in tooth hypermobility and subsequent exfoliation of permanent dentition starting in the second decade that has material basis in heterozygous mutation in the VPS4B gene on chromosome 18q21.

Genes annotated directly (1):
- Vps4b (vacuolar protein sorting 4 homolog B): ISO from ClinVar; ISO from OMIM

Identifier: DOID:0070705
Synonyms: DENTIN DYSPLASIA, TYPE IB
Parent terms: is a autosomal dominant disease; is a dentin dysplasia
